NORSTICTIC ACID
Homo sapiens, DGIdb

Targets (7):
- HPGD (15-hydroxyprostaglandin dehydrogenase): DTC
- KAT2A (lysine acetyltransferase 2A): DTC
- MAPT (microtubule associated protein tau): DTC
- POLK (DNA polymerase kappa): DTC
- TDP1 (tyrosyl-DNA phosphodiesterase 1): DTC
- USP1 (ubiquitin specific peptidase 1): DTC
- VDR (vitamin D receptor): DTC
